# Increased Miniature Inhibitory Postsynaptic Current Amplitude MP:0014384

Organism: Mus musculus
Source: Enrichr library MGI Mammalian Phenotype Level 4 2024
Set type: genes associated with a phenotype
Resource: http://www.informatics.jax.org/

Genes (10):
- Nptn (neuroplastin)
- Eif4ebp2 (eukaryotic translation initiation factor 4E binding protein 2)
- Eif4g1 (eukaryotic translation initiation factor 4, gamma 1)
- Gabrg2 (gamma-aminobutyric acid type A receptor, subunit gamma 2)
- Cc2d1a (coiled-coil and C2 domain containing 1A)
- Mecp2 (methyl CpG binding protein 2)
- Gabrb1 (gamma-aminobutyric acid type A receptor subunit beta 1)
- Grid2 (glutamate receptor, ionotropic, delta 2)
- Zdhhc7 (zinc finger, DHHC domain containing 7)
- Syngap1 (synaptic Ras GTPase activating protein 1 homolog (rat))
